MARK4 (microtubule affinity regulating kinase 4)
Homo sapiens, KEA3, The Kinase Library library

Content: substrates predicted from peptide-array kinase motifs

Predicted substrates (755):
AAK1 ABL1 ABLIM1 ABLIM3 ABRAXAS2 ACACB ACLY ADAM17 ADCY6 ADD1 ADGRG2 ADGRL2 ADGRL3 AHCTF1 AHNAK AIF1 AJM1 AKAP11 AKAP5 ALKBH5 AMOTL1 ANK2 ANKRD27 ANKS6 APBA1
APBA2 APC APC2 ARAP2 ARAP3 ARFGAP2 ARFGEF1 ARHGAP15 ARHGAP20 ARHGAP21 ARHGAP22 ARHGAP23 ARHGAP30 ARHGAP31 ARHGAP32 ARHGAP33 ARHGAP45 ARHGAP6 ARHGAP9 ARHGEF17 ARHGEF2 ATAD2 ATF4 ATOX1 ATP2A2
ATP5IF1 BAHD1 BAIAP2L1 BAIAP2L2 BCAR1 BCAR3 BCAS3 BCL11A BCL11B BCOR BECN1 BEND3 BICC1 BIN2 BLTP1 BLTP3B BLVRA BMAL1 BOD1L1 BPTF BRCA1 BRWD1 BSDC1 BSN BTK
BUB1 C2CD2L CAMSAP2 CAPN1 CARMIL2 CASKIN2 CAVIN2 CBX8 CBY1 CCAR1 CCDC18 CCDC85A CCDC85C CCDC88A CCDC88B CCDC88C CCNY CCT3 CD22 CDC26 CDC42BPA CDC42EP4 CDK17 CDK18 CDK5R1
CDT1 CDYL2 CELSR3 CENPI CEP131 CEP41 CEP57 CEP85L CERT1 CFI CFTR CGN CGNL1 CHAF1A CHAT CHMP1A CIAPIN1 CIC CIITA CLASP1 CLASP2 CLIP1 CNN3 CNOT12 CNPY2
COBL COG3 CPPED1 CPS1 CRACR2A CREBBP CRTC1 CRTC2 CRTC3 CTNND1 CUEDC1 CUL4A CUX1 DAB2IP DAPK1 DAPK2 DAZL DCAF10 DCLK1 DCLRE1A DCUN1D4 DDX28 DEF6 DELE1 DENND1A
DENND1B DENND3 DENND6A DEPDC1B DEPDC7 DGKZ DHX57 DLG5 DMWD DNAJB1 DNAJC21 DNAJC7 DOCK7 DOCK8 DOK3 DSP DTX1 DTX2 DVL3 E2F1 E2F7 ECT2 EDC4 EEIG1 EEPD1
EGFR EIF3M EIF4ENIF1 EIF4G1 EIF4G3 ELF3 EML3 ENDOG ENTREP3 EP300 EPB41 EPB41L3 EPB41L4A EPN2 EPN3 EPS15L1 EPS8L1 ERBB2 ERBIN ERC1 ERCC6L ESD EVL EXPH5 FADD
FAM117B FAM135A FAM171B FAM199X FAM219A FAM234A FAM89B FAM91A1 FANCM FASN FCMR FEZ1 FGD1 FGD6 FHIP1B FLNA FLNB FMN2 FMNL2 FMNL3 FNDC3B FOS FOXO1 FOXO3 FRMD4A
FRMD4B FRMD6 FRYL FUNDC2 FYTTD1 GABRB3 GAL GALNT2 GATA6 GEM GEMIN5 GIMAP1-GIMAP5 GIMAP5 GIPC1 GLCCI1 GOPC GPHN GPI GPR137C GPR174 GPS1 GPSM2 GPSM3 GTSE1 H1-1
HACD1 HDAC4 HDAC5 HDAC7 HDAC9 HDGFL2 HECW2 HERC4 HEXD HK2 HLCS HNRNPK HNRNPM HOMER3 HOOK1 HPS5 HRH1 HSPA6 HTT HUWE1 IER3 IFT54 IGFBP1 IL17RA INPP5E
INVS IQGAP1 IQGAP2 ISCU ITGB2 ITPRID2 ITSN2 IVL JAKMIP1 JAKMIP2 JCAD JPT1 KALRN KANK1 KANK2 KANSL1L KCNA2 KCNA5 KCNB2 KCNH2 KCNJ3 KCNK2 KCNN3 KCNQ2 KCNQ3
KCNQ5 KCTD20 KDM3A KIAA0586 KIAA1210 KIAA1217 KIAA1549L KIAA1614 KIDINS220 KIF13A KIF13B KIF1A KIF1C KIF21B KIF23 KIFC3 KLC2 KLC3 KLC4 KMT2D KRCC1 KRIT1 KSR2 LAYN LGALS1
LHX3 LIMD1 LIME1 LMO7 LRFN1 LRFN4 LRP1 LRP11 LRPPRC LRRC1 LSM14B LSM7 LSP1 LSR LURAP1 LUZP1 LXN LYL1 LYSMD1 LZTS1 MACC1 MAP1A MAP1B MAP1S MAP2
MAP3K12 MAP3K5 MAP3K7 MAP4 MAP7 MAP7D1 MAP7D2 MAPKBP1 MAPT MARCHF3 MAST1 MAST2 MAST3 MAST4 MASTL MATR3 MAVS MB21D2 MCMBP MCOLN2 MCU MED13 MED13L MELK METTL3
MGRN1 MICAL3 MICALL1 MINK1 MKI67 MKNK1 MLIP MLLT10 MLPH MNAT1 MON1A MPL MSR1 MTCL2 MTFR1L MTMR1 MTMR2 MTMR3 MTMR4 MTRR MTSS1 MTSS2 MTUS1 MUC16 MYCN
MYH1 MYH11 MYH2 MYH3 MYH6 MYH7 MYLK2 MYO18A MYO9A MYOM2 MYRIP NAA35 NAV1 NAV2 NCAPH2 NCF1 NCKAP5 NCOA6 NCOR1 NCOR2 NEK3 NEK6 NES NET1 NF1
NFATC1 NFRKB NOL10 NOP14 NOP2 NOP56 NOP58 NOSIP NPR1 NRDC NRIP1 NSFL1C NSUN5 NUP98 OAS2 OSBPL10 OSBPL11 OSBPL3 OSBPL7 OTOP3 P2RY1 P2RY2 PAK6 PALM2AKAP2 PARP1
PCDH12 PCNT PCTP PDE11A PDE7A PDE7B PDZD2 PEAK1 PELI1 PELP1 PEX3 PFDN4 PGAM1 PGAM4 PGK1 PGK2 PGM1 PHF6 PHLDB2 PI4KB PIEZO1 PIEZO2 PIK3R1 PIKFYVE PIM3
PIP5K1A PIP5K1B PITPNM1 PKP2 PKP3 PLA2G4C PLCH2 PLEKHA6 PLEKHH2 PLEKHM3 PLEKHO1 PLEKHO2 PLIN5 PLK1 PLPBP POM121 POM121C PPFIA1 PPFIBP1 PPIP5K1 PPP1R12A PPP1R12B PPP1R13L PPP2R5A PPP6R3
PRAG1 PRAM1 PREP PRICKLE2 PRKAR2A PROB1 PROX1 PRPF8 PRR14 PRR15 PRRC2A PRRC2C PRRT3 PRXL2B PSD4 PTPN11 PTPN13 PTPN14 PTPN21 PTPN3 PTPN5 PTPN7 PTPRCAP PUM1 PVALB
QPRT R3HCC1 RAB11FIP1 RAB11FIP2 RAB11FIP4 RAB18 RAB3IP RABEP1 RAI1 RALGPS2 RANBP1 RANBP2 RANBP9 RAP1A RAP1B RAPGEF2 RARA RARG RASA3 RASGRP2 RASIP1 RBBP6 RBM17 RECQL4 REEP1
REEP2 REEP3 REEP4 RELCH REM2 RERE REXO2 RFFL RGL2 RGS10 RGS3 RHPN2 RIMS1 RIMS2 RIMS3 RIPK4 RIPOR3 RNF169 RNF19A RNF31 RNFT2 RPA1 RPAP3 RPL13 RPL3
RPL4 RPRD1A RPS13 RPS17 RPTOR RRAD RSBN1 SACK1B SACK1G SAMD4A SASH1 SAXO6 SCD SCEL SCLT1 SDCBP SDCBP2 SDHA SELENON SENP2 SENP6 SENP7 SERPINB6 SETMAR SF1
SF3A3 SF3B1 SFPQ SH2B1 SH2B3 SH2D3C SH2D5 SH3BP4 SHANK1 SHANK2 SHANK3 SHC3 SHROOM2 SHROOM3 SHROOM4 SIPA1L2 SIRT1 SIRT7 SKIC2 SLAIN1 SLC14A2 SLC16A10 SLC18B1 SLC24A2 SLC2A13
SLC35H1 SLC39A4 SLC45A4 SLC51B SLC8A2 SLC9A3 SMARCC1 SMTN SNRNP200 SNTB2 SOX5 SOX6 SP140 SPAG5 SPAG9 SPAST SPECC1 SPEG SPHK2 SPIRE2 SPTAN1 SRCAP SREBF1 SRGAP1 SRRM2
SRSF1 SRSF9 SSH1 SSH2 SSH3 SSTR1 STAR STARD10 STARD13 STIM1 STIP1 STK11 STX12 STXBP6 SUPT5H SYNE1 SYNE2 SYNJ1 SYNJ2 SYNPO SYNRG SYTL2 SYTL3 TALDO1 TAOK1
TAOK2 TBC1D10A TBC1D14 TBCC TC2N TCOF1 TDP1 TELO2 THEMIS THEMIS2 THRAP3 TIAM1 TJP1 TJP2 TLK1 TLN1 TMC5 TMCC1 TMCC2 TMCC3 TMEM100 TMEM200A TMEM38A TMEM9B TNKS
TNNC2 TNS1 TNS3 TOR4A TP53BP2 TP53I11 TRIM25 TRIM32 TRIP10 TRIP12 TRPA1 TRPV1 TRPV4 TTLL11 TTN TUBB1 U2SURP UBA1 UBAP1 UBE3A UBR5 ULK1 USP31 USP32 USP40
USP6NL UTP14A UTP25 UVSSA VCPIP1 VIPAS39 VPS13D VPS50 WASHC2A WASHC2C WDHD1 WDR1 WDR7 WDR81 XIRP1 XPA XRCC5 YAP1 YLPM1 ZC3HAV1 ZCCHC24 ZDHHC8 ZFP36L2 ZFP91 ZMYND8
ZNF275 ZNF394 ZNF609 ZNF692 ZNRF2
